MP_INCREASED_LIVER_TRIGLYCERIDE_LEVEL
Mus musculus, MSigDB 2026.2.Mm, Mammalian Phenotype Ontology

greater concentration of naturally occurring esters of three fatty acids and glycerol in the liver; triglycerides are widespread in adipose tissue, commonly circulate in the blood in the form of lipoproteins, and are involved in the process of bidirectional transference of adipose fat and blood glucose with the liver

Exact source: MP:0009355

Members (116):
- Gprc6a (G protein-coupled receptor, family C, group 6, member A)
- Sirt7 (sirtuin 7)
- Cebpa (CCAAT/enhancer binding protein alpha)
- Lmna (lamin A)
- Agpat2 (1-acylglycerol-3-phosphate O-acyltransferase 2)
- G6pc1 (glucose-6-phosphatase catalytic subunit 1)
- Lgals3 (lectin, galactose binding, soluble 3)
- Fhip2b (FHF complex subunit HOOK interacting protein 2B)
- Bco2 (beta-carotene oxygenase 2)
- Gna11 (guanine nucleotide binding protein, alpha 11)
- Kmt2b (lysine (K)-specific methyltransferase 2B)
- Lpin2 (lipin 2)
- Khk (ketohexokinase)
- Bscl2 (BSCL2 lipid droplet biogenesis associated, seipin)
- Nwd1 (NACHT and WD repeat domain containing 1)
- Iars1 (isoleucyl-tRNA synthetase 1)
- 2010003K11Rik (RIKEN cDNA 2010003K11 gene)
- Tm6sf2 (transmembrane 6 superfamily member 2)
- Gpr45 (G protein-coupled receptor 45)
- Dbi (diazepam binding inhibitor)
- Iigp1c (interferon inducible GTPase 1C)
- Mttp (microsomal triglyceride transfer protein)
- Lcn2 (lipocalin 2)
- Gpr61 (G protein-coupled receptor 61)
- Hmgcs2 (3-hydroxy-3-methylglutaryl-Coenzyme A synthase 2)
- Cdkal1 (CDK5 regulatory subunit associated protein 1-like 1)
- Thrb (thyroid hormone receptor beta)
- Serpina12 (serine (or cysteine) peptidase inhibitor, clade A (alpha-1 antiproteinase, antitrypsin), member 12)
- Prox1 (prospero homeobox 1)
- Adipoq (adiponectin, C1Q and collagen domain containing)
- Lrp6 (low density lipoprotein receptor-related protein 6)
- Pex1 (peroxisomal biogenesis factor 1)
- Nr0b2 (nuclear receptor subfamily 0, group B, member 2)
- Hint2 (histidine triad nucleotide binding protein 2)
- Ces1g (carboxylesterase 1G)
- Abhd15 (abhydrolase domain containing 15)
- Kif12 (kinesin family member 12)
- Sidt2 (SID1 transmembrane family, member 2)
- Mir122 (microRNA 122)
- Fads2 (fatty acid desaturase 2)
- Gramd1c (GRAM domain containing 1C)
- Hsd3b7 (hydroxy-delta-5-steroid dehydrogenase, 3 beta- and steroid delta-isomerase 7)
- Ncoa5 (nuclear receptor coactivator 5)
- Slc5a10 (solute carrier family 5 (sodium/glucose cotransporter), member 10)
- Acot12 (acyl-CoA thioesterase 12)
- Lipi (lipase I)
- Osmr (oncostatin M receptor)
- Kbtbd2 (kelch repeat and BTB (POZ) domain containing 2)
- Plin5 (perilipin 5)
- Ffar4 (free fatty acid receptor 4)
- Nadk2 (NAD kinase 2, mitochondrial)
- Pnpla2 (patatin-like phospholipase domain containing 2)
- Foxa2 (forkhead box A2)
- Gucy2c (guanylate cyclase 2c)
- Ces2a (carboxylesterase 2A)
- Cpt1c (carnitine palmitoyltransferase 1c)
- Atp10a (ATPase, class V, type 10A)
- Rgn (regucalcin)
- Pex11a (peroxisomal biogenesis factor 11 alpha)
- Opa3 (optic atrophy 3)
- Mecp2 (methyl CpG binding protein 2)
- Lep (leptin)
- Prdx5 (peroxiredoxin 5)
- Mc4r (melanocortin 4 receptor)
- C1qtnf1 (C1q and tumor necrosis factor related protein 1)
- C1qtnf9 (C1q and tumor necrosis factor related protein 9)
- Gpr12 (G-protein coupled receptor 12)
- Abcg1 (ATP binding cassette subfamily G member 1)
- Cyp27a1 (cytochrome P450, family 27, subfamily a, polypeptide 1)
- Enho (energy homeostasis associated)
- Adipor1 (adiponectin receptor 1)
- Nr1h4 (nuclear receptor subfamily 1, group H, member 4)
- Slc25a47 (solute carrier family 25, member 47)
- Orm2 (orosomucoid 2)
- Sesn2 (sestrin 2)
- Chka (choline kinase alpha)
- Pank1 (pantothenate kinase 1)
- Nlrp3 (NLR family, pyrin domain containing 3)
- Abhd5 (abhydrolase domain containing 5)
- Ldlr (low density lipoprotein receptor)
- Ercc1 (excision repair cross-complementing rodent repair deficiency, complementation group 1)
- Epm2a (epilepsy, progressive myoclonic epilepsy, type 2 gene alpha)
- Trim37 (tripartite motif-containing 37)
- Slc25a13 (solute carrier family 25 (mitochondrial carrier, adenine nucleotide translocator), member 13)
- C1qtnf12 (C1q and tumor necrosis factor related 12)
- Bmal1 (basic helix-loop-helix ARNT like 1)
- Ppargc1b (peroxisome proliferative activated receptor, gamma, coactivator 1 beta)
- Gys2 (glycogen synthase 2)
- Ppa1 (pyrophosphatase (inorganic) 1)
- Apoc1 (apolipoprotein C-I)
- Ncoa3 (nuclear receptor coactivator 3)
- Lepr (leptin receptor)
- Pgrmc1 (progesterone receptor membrane component 1)
- Ffar1 (free fatty acid receptor 1)
- Prlh (prolactin releasing hormone)
- Il10 (interleukin 10)
- Egr1 (early growth response 1)
- Wdfy2 (WD repeat and FYVE domain containing 2)
- Acsm3 (acyl-CoA synthetase medium-chain family member 3)
- Hrh1 (histamine receptor H1)
- Ralgapa1 (Ral GTPase activating protein, alpha subunit 1)
- Serac1 (serine active site containing 1)
- Nr3c1 (nuclear receptor subfamily 3, group C, member 1)
- Cd36 (CD36 molecule)
- Lpin1 (lipin 1)
- Pparg (peroxisome proliferator activated receptor gamma)
- Hmgcr (3-hydroxy-3-methylglutaryl-Coenzyme A reductase)
- Sirt3 (sirtuin 3)
- Fgf21 (fibroblast growth factor 21)
- Steap4 (STEAP family member 4)
- Hsd17b13 (hydroxysteroid (17-beta) dehydrogenase 13)
- C2cd5 (C2 calcium-dependent domain containing 5)
- Lipa (lipase A, lysosomal acid type)
- Fgl1 (fibrinogen-like protein 1)
- Akr1b7 (aldo-keto reductase family 1, member B7)
- Pnpla3 (patatin-like phospholipase domain containing 3)
